Relations of Homo sapiens STPG1 in curated interaction databases, through Pathway Commons

STPG1 interacts with MIPEP (BioGRID) [PMID 33961781]; PRTFDC1 (BioGRID) [PMID 33961781].